microRNA set: transcription coactivator activity (GO:0003713)
Species: Gallus gallus
Database: miEAA, GO Annotations indirect mature

microRNAs (1):
gga-miR-375
